GOBP_REGULATION_OF_GONADOTROPIN_SECRETION
Homo sapiens, MSigDB 2026.2.Hs, GO biological process

regulation of gonadotropin secretion

Exact source: GO:0032276

Members (12):
- KISS1R (KISS1 receptor)
- INHBA (inhibin subunit beta A)
- TACR3 (tachykinin receptor 3)
- GJA1 (gap junction protein alpha 1)
- OPRK1 (opioid receptor kappa 1)
- TACR2 (tachykinin receptor 2)
- KISS1 (KiSS-1 metastasis suppressor)
- GNAQ (G protein subunit alpha q)
- LEP (leptin)
- INHBB (inhibin subunit beta B)
- NPVF (neuropeptide VF precursor)
- INHA (inhibin subunit alpha)
